protein O-linked glycosylation via mannose
Canis lupus familiaris, Gene Ontology annotations

A glycoprotein biosynthetic process starting with the covalent linkage of a mannose via an alpha-glycosidic bond to the oxygen atom of a serine or threonine side chain in a protein, which can be further elongated with the sequential addition of sugar units resulting in the formation of a protein O-linked glycan.

Identifier: GO:0035269
Synonyms: protein amino acid O-linked mannosylation
Parent terms: is a protein O-linked glycosylation
Aspect: biological process
Evidence codes: IBA biological aspect of ancestor; IEA electronic annotation; ISS sequence or structural similarity

Genes annotated directly (2):
- RXYLT1 (ribitol xylosyltransferase 1): involved in, IEA; IBA
- POMGNT2 (protein O-linked mannose N-acetylglucosaminyltransferase 2 (beta 1,4-)): involved in, ISS; IEA

Genes annotated directly: involved in, IBA; IEA (10):
- FKRP (fukutin related protein)
- POMT2 (protein O-mannosyltransferase 2)
- TMTC1 (transmembrane O-mannosyltransferase targeting cadherins 1)
- B4GAT1 (beta-1,4-glucuronyltransferase 1)
- POMT1 (protein O-mannosyltransferase 1)
- TMTC4 (transmembrane O-mannosyltransferase targeting cadherins 4)
- TMTC2 (transmembrane O-mannosyltransferase targeting cadherins 2)
- LARGE2 (LARGE xylosyl- and glucuronyltransferase 2)
- CRPPA (CDP-L-ribitol pyrophosphorylase A)
- TMTC3 (transmembrane O-mannosyltransferase targeting cadherins 3)

Genes annotated directly: involved in, IEA (4):
- DPM1 (dolichyl-phosphate mannosyltransferase subunit 1, catalytic)
- FKTN (fukutin)
- LARGE1 (LARGE xylosyl- and glucuronyltransferase 1)
- TMEM260 (transmembrane protein 260)
